megakaryocyte development (GO:0035855)
Rattus norvegicus, miEAA, GO Annotations indirect mature

microRNAs (2):
rno-miR-133a-5p, rno-miR-193b-3p
